Structure: tail
Species: Caenorhabditis elegans
Database: WormBase anatomy annotations
Description: posterior region, from rectum to the end
Identifier: WBbt:0005741
Parent terms: is a body region
Child terms with annotated genes: tail ganglion (4884); tail hypodermis (925); tail spike (9)
Further genes annotated only to more specific terms: 5004

Genes expressed here (170):
- acr-7: uncertain, WBPaper00042091
- acs-3: partial, WBPaper00037667
- aip-1: WBPaper00004641
- apr-1: WBPaper00053617
- arg-1: partial, WBPaper00034675
- asps-1: WBPaper00038444
- atg-18: WBPaper00056905 | partial, WBPaper00006525
- azyx-1: WBPaper00066009
- B0034.1: WBPaper00005281
- bec-1: WBPaper00031028
- C03D6.1: partial, WBPaper00044831
- C33A11.2: partial, WBPaper00044287
- cav-1 (Caveolin;Caveolin-1): WBPaper00054796
- cct-1: WBPaper00002985 | partial, WBPaper00006525
- cdc-42: WBPaper00045004
- cdd-1 (Cytidine deaminase): WBPaper00005385
- ced-11: partial, WBPaper00052844
- ceh-14: WBPaper00042307
- ceh-5: partial, WBPaper00059932
- ceh-6: WBPaper00004617
- ceh-63: partial, WBPaper00040555
- cgt-3: partial, WBPaper00028914
- chd-3: WBPaper00004491 | partial, WBPaper00037765
- csk-1: partial, WBPaper00032904
- cwn-1: WBPaper00037046
- dac-1: partial, WBPaper00024671
- dcap-1: WBPaper00040559
- ddo-3: WBPaper00040844; WBPaper00055548
- ddr-2: WBPaper00041722
- die-1: partial, WBPaper00029055
- dmd-9: WBPaper00064718
- dop-6: WBPaper00060815 | partial, WBPaper00006525
- dpy-11: WBPaper00050747 | partial, WBPaper00006525
- dsh-1: WBPaper00053617 | partial, WBPaper00006525
- dsl-2: partial, WBPaper00034675
- dve-1 (Homeobox protein dve-1): WBPaper00041419 | partial, WBPaper00006525
- eaf-1: WBPaper00040146
- egl-13: partial, WBPaper00042262; WBPaper00042395
- egl-18: WBPaper00004833
- egl-20: WBPaper00037046
- egl-3: WBPaper00001978
- egl-5: WBPaper00001767
- ell-1: WBPaper00040146
- elo-2: partial, WBPaper00005728
- elpc-2: WBPaper00056918
- epg-7: WBPaper00042170
- exc-7 (RRM domain-containing protein): WBPaper00058767
- F08B12.4: WBPaper00036040
- F09G2.2: WBPaper00044287
- F13B12.1: partial, WBPaper00006525; WBPaper00038444
- F42A10.5: WBPaper00036040
- F49C5.12: WBPaper00055648
- fat-5: WBPaper00027749
- flp-18: WBPaper00060815 | partial, WBPaper00051453
- flp-19: partial, WBPaper00024197 | uncertain, WBPaper00024197
- flp-8: WBPaper00003889
- fox-1: WBPaper00003390
- fust-1: WBPaper00049590 | partial, WBPaper00006525
- gap-2: WBPaper00003085
- gas-1: partial, WBPaper00004719
- gnrr-3: WBPaper00059841
- gob-1: partial, WBPaper00026837
- gsr-1: WBPaper00042271 | partial, WBPaper00006525
- gst-10: partial, WBPaper00026811
- hex-5: partial, WBPaper00030867
- hic-1: WBPaper00055660
- hil-3: WBPaper00002044
- hsp-43: WBPaper00004387
- hyl-2: partial, WBPaper00033113
- ida-1: WBPaper00013484
- insc-1: uncertain, WBPaper00036040
- itsn-1: partial, WBPaper00031546
- kat-1: WBPaper00003657 | uncertain, WBPaper00003657
- kcc-3: WBPaper00035082
- kin-9 (Protein kinase domain-containing protein): WBPaper00064287
- klp-7: WBPaper00053617
- kqt-2: WBPaper00056217
- lec-8: WBPaper00034766
- let-418: WBPaper00004491 | partial, WBPaper00037765
- let-7: WBPaper00041775
- lgg-1: WBPaper00056905; WBPaper00065229
- lin-11: WBPaper00050810
- lin-12: partial, WBPaper00041920
- lin-29: WBPaper00059516
- lin-3: partial, WBPaper00040630
- lin-35: partial, WBPaper00003329
- lin-44: WBPaper00037046 | partial, WBPaper00024383
- lin-48 (Transcription factor ovo-like homolog lin-48): partial, WBPaper00004826
- lin-53 (putative histone-binding protein lin-53): partial, WBPaper00003329
- lips-6: partial, WBPaper00056530
- lir-1 (BED-type domain-containing protein;LIn-26 Related): WBPaper00003532
- lis-1: WBPaper00029200 | partial, WBPaper00006525
- lon-1 (Protein lon-1;SCP domain-containing protein): WBPaper00005325
- lron-2: partial, WBPaper00040470
- lron-5: WBPaper00040470
- mab-3 (Protein male abnormal 3): WBPaper00004324
- mag-1: WBPaper00003933
- mbl-1: partial, WBPaper00040749
- mep-1: WBPaper00005338
- mig-13: partial, WBPaper00051453
- mig-5: WBPaper00053617
- mir-124: WBPaper00053778
- mom-2 (Protein mom-2): WBPaper00037046 | partial, WBPaper00038522
- mom-5: WBPaper00024672
- mthf-1: partial, WBPaper00006525; WBPaper00054627
- mtm-6: WBPaper00046089
- myrf-1: WBPaper00040293
- nck-1: WBPaper00038275
- nhr-23: WBPaper00060545
- nhr-25: WBPaper00041419; WBPaper00004329
- nhr-4 (Nuclear hormone receptor family member nhr-4): partial, WBPaper00027076
- nhr-66: uncertain, WBPaper00042262
- nkat-3: WBPaper00046333
- nlp-13: partial, WBPaper00004975
- nlp-23: WBPaper00004975
- nlp-36: partial, WBPaper00037695
- nmy-2: WBPaper00038232
- nob-1: WBPaper00049955
- noca-2: WBPaper00064679
- oig-2: partial, WBPaper00027076
- pah-1: partial, WBPaper00003783
- pax-3: WBPaper00049356
- pdi-6 (Protein disulfide-isomerase A6 homolog): partial, WBPaper00006525; WBPaper00064142
- peb-1: partial, WBPaper00026629
- pgp-7: partial, WBPaper00024561
- pha-4: WBPaper00002565
- pinn-4: WBPaper00038444
- plag-15: WBPaper00061595
- plp-1: WBPaper00060526
- plr-1: WBPaper00046126
- prps-1 (ribose-phosphate diphosphokinase): WBPaper00056826
- ptp-2: partial, WBPaper00028914
- qdpr-1: WBPaper00044605
- rcan-1: WBPaper00050471
- ref-2: partial, WBPaper00042262
- rnst-2: WBPaper00055004
- sacm-1L (Phosphatidylinositol-3-phosphatase SAC1): WBPaper00044381
- scav-3: WBPaper00050406
- sel-2: partial, WBPaper00028987
- sepa-1: partial, WBPaper00032509
- sir-2.1 (NAD-dependent protein deacetylase sir-2.1): WBPaper00035442
- sma-3: WBPaper00038232
- sma-6: WBPaper00003400
- soc-1: partial, WBPaper00004943
- sod-2: WBPaper00031688
- sod-3 (Superoxide dismutase): WBPaper00031688; WBPaper00049424
- sqst-1: WBPaper00054926
- srb-16 (Serpentine receptor class beta-16): WBPaper00051449
- srg-14: partial, WBPaper00053510
- sto-3: partial, WBPaper00049336
- sur-7: WBPaper00006388
- syd-9: uncertain, WBPaper00042262
- tat-3 (Phospholipid-transporting ATPase): partial, WBPaper00032240
- tat-6: WBPaper00062065
- tomm-70: WBPaper00042465
- tpra-1 (Transmembrane protein adipocyte-associated 1 homolog): WBPaper00027104
- trf-1: WBPaper00055648
- try-5: partial, WBPaper00040451
- ubc-9: WBPaper00045390
- uev-1: WBPaper00037956
- ugt-29: WBPaper00049730
- umps-1: partial, WBPaper00035924
- unc-130: WBPaper00004380
- utx-1: WBPaper00039978
- vab-23: partial, WBPaper00040292
- wdr-48: partial, WBPaper00044602
- wee-1.3: WBPaper00045850
- ZC506.1: WBPaper00062528 | partial, WBPaper00006525
- zmp-2: WBPaper00056095
- ztf-6: WBPaper00053268

Genes expressed here: WBPaper00041419 (27):
aly-2 cec-5 mml-1 aha-1 fax-1 tbx-2 alr-1 F16B12.6 egl-27 K12H6.12 lsy-2 odd-2 ceh-38 ceh-82 nhr-7 ham-1 znf-622 F55B11.4 dpl-1 mdl-1 ceh-27 sea-2 gmeb-1 unc-17 ztf-7
lin-15B W03F9.2

Genes expressed here: WBPaper00042262 (5):
- nurf-1 (Bromo domain-containing protein;Bromodomain-containing protein;DDT domain-containing protein;Nucleosome-remodeling factor subunit NURF301;Nucleosome-remodeling factor subunit NURF301-like)
- pqn-21 (C2H2-type domain-containing protein)
- fkh-9 (Forkhead transcription factor fkh-9)
- daf-19 (RFX-like transcription factor daf-19)
- dmd-6 (DM domain-containing protein)

Genes expressed here: WBPaper00045617 (5):
ins-26, ins-33, ins-4, ins-5, ins-6

Genes expressed here: WBPaper00056905 (4):
clp-2, epg-4, epg-5, epg-9

Genes expressed here: WBPaper00060815 (8):
bas-1, dat-1, flp-26, flp-6, gpa-18, klp-6, mbr-1, odr-2

Genes expressed here: partial, WBPaper00006525 (306):
aat-1 abt-4 acl-14 acr-5 adm-4 ags-3 alg-1 alh-6 amph-1 amt-3 apm-1 arr-1 arx-4 asna-1 atn-1 atp-1 atp-2 B0511.6 bbs-5 bpnt-1 C09E9.1 C10G8.8 C16C10.1 C17H11.6 C23H4.6
C38H2.2 calu-1 cap-2 cbp-1 ccdc-47 ccm-3 cct-2 cct-4 cct-7 cdgs-1 cdo-1 ced-12 ceh-23 cel-1 cex-2 chpf-1 chup-1 ckb-2 clec-159 clh-5 clh-6 clp-9 cls-1 cnt-2 col-89
copb-1 cpsf-3 crh-2 crn-2 csn-5 cubn-1 cul-3 cul-5 cyk-4 dcp-66 ddx-19 dgk-4 dhc-1 dlat-1 dlc-1 dnj-10 dnj-11 dnj-28 dog-1 E02D9.1 ech-1.2 egl-19 eif-1 eif-1.A eif-2gamma
eif-3.E eif-3.L elo-3 emb-5 emb-9 epc-1 erd-2.1 ets-4 F09G2.8 F13E6.1 F20D6.11 F26A1.8 F26H9.5 F48G7.10 F52D10.2 F53E4.1 folt-1 frm-4 fubl-1 fzo-1 gck-4 gdh-1 gfat-1 ggtb-1 goa-1
got-1.2 gpa-7 grd-12 grl-1 grl-10 gst-33 gtf-2H4 H27A22.1 hadb-1 haf-7 hda-1 him-17 his-64 hmg-1.2 hosl-1 hot-4 hpo-27 hsp-3 hum-5 idh-1 idha-1 ift-20 imph-1 isp-1 K10B3.1
kars-1 kel-3 kin-18 kin-19 krr-1 larp-1 lbp-5 ldh-1 ldp-1 let-19 let-2 let-502 let-721 let-754 lgc-38 lonp-1 lrp-2 M106.3 magu-3 mai-2 mak-1 mbf-1 mboa-1 mboa-6 mcm-3AP
mcm-7 mct-6 mec-5 mecr-1 mfb-1 mig-10 mig-23 mig-38 mks-6 moc-1 mrpl-38 mtss-1 nath-10 ncl-1 nduf-9 nft-1 nhr-112 nhr-17 nhr-20 nhr-50 nlg-1 nmy-1 nrfl-1 nstp-4 nsy-1
ntfc-1 oatr-1 obr-4 octr-1 ogdh-1 orai-1 pad-1 pas-4 pbrm-1 pes-7 pgp-12 pifk-1B pld-1 plrg-1 plx-1 pnk-4 pptr-1 pptr-2 pqn-67 prdx-2 prel-1 prkl-1 ptb-1 pxd-1 qua-1
R144.10 R74.7 rab-1 rab-6.2 ral-1 rbm-26 rbm-28 rbm-39 rege-1 rfl-1 rgs-1 rhgf-2 rnr-1 rom-1 rpb-2 rpl-10L rpl-11.2 rpl-9 rplp-0 rpn-3 rpn-7 rps-14 rpsa-1 rpt-5 rrf-3
rsp-8 sahd-1 sdhb-1 sec-22 set-1 sft-4 sftb-2 shc-1 shl-1 siah-1 smc-4 smk-1 sna-3 snb-1 snr-1 snx-1 soc-2 spin-1 spk-1 spt-5 sra-25 sra-6 sra-7 srb-6 sre-23
srg-9 srx-47 ssb-1 stdh-1 sti-1 swsn-4 syf-1 T03F6.3 T09F3.2 T10F2.2 T22D1.3 T27A8.2 T28C6.7 tag-196 tax-6 tbb-2 tiar-1 tin-44 tkr-3 tli-1 tpa-1 tre-3 tre-4 tsg-101 tsn-1
twk-6 ubc-1 ugt-61 uig-1 unc-101 unc-116 unc-26 unc-37 unc-89 usp-39 vha-16 viln-1 vps-37 W08F4.3 wts-1 xbx-6 Y102A11A.2 Y32H12A.8 Y41D4A.4 Y48C3A.1 Y53C12B.1 Y59C2A.2 Y66D12A.7 Y69A2AR.18 yju-2
ZC373.5 zipt-16 ZK287.1 ZK512.2 znf-207 ztf-16

Genes expressed here: partial, WBPaper00006525 | uncertain, WBPaper00038444 (6):
- dnc-2 (putative dynactin subunit 2)
- hip-1 (STI1 domain-containing protein)
- ptl-1 (Microtubule-associated protein)
- T22C1.6 (Transport and Golgi organization protein 1 homolog)
- vps-2 (Charged multivesicular body protein 2a)
- yop-1 (Receptor expression-enhancing protein)

Genes expressed here: partial, WBPaper00031184 (4):
- gst-24 (glutathione transferase)
- gst-30 (glutathione transferase)
- gst-37 (glutathione transferase)
- gsto-2 (putative glutathione transferase omega-2)
